condensin complex
Aspergillus nidulans FGSC A4, Gene Ontology annotations

A multisubunit protein complex that plays a central role in chromosome condensation in meiosis and mitosis.

Identifier: GO:0000796
Parent terms: is a protein-containing complex; part of chromosome
Aspect: cellular component
Evidence codes: IBA biological aspect of ancestor; IEA electronic annotation

Genes annotated directly (2):
- ANIA_00326 (uncharacterized protein): part of, IBA
- smc4 (condensin subunit SMC4): part of, IBA

Genes annotated directly: part of, IBA; IEA (4):
- ANIA_08056 (condensin subunit YCG1)
- ANIA_05899 (condensin subunit SMC2)
- ANIA_03451 (condensin subunit YCS4)
- ANIA_04265 (condensin subunit BRN1)
